Organism: Sus scrofa
Source: Gene Ontology annotations
Aspect: molecular function
Evidence codes: IEA electronic annotation; ISS sequence or structural similarity

Genes annotated directly (1):
- EPHA1: enables, IEA; ISS

Genes annotated directly: enables, IEA (13):
EPHA10, EPHA2, EPHA3, EPHA4, EPHA5, EPHA6, EPHA7, EPHA8, EPHB1, EPHB2, EPHB3, EPHB4, EPHB6

GO term: ephrin receptor activity
Combining with an ephrin receptor ligand to initiate a change in cell activity.
Identifier: GO:0005003
Synonyms: Eph receptor activity
Parent terms: is a transmembrane receptor protein tyrosine kinase activity
Child terms with annotated genes: GPI-linked ephrin receptor activity (3); transmembrane-ephrin receptor activity (10)
